TDH (Homo sapiens): relations recorded in curated interaction databases

TDH interacts with GCAT (BioGRID) [PMID 3536927]; HNRNPL (BioGRID) [PMID 28611215].